# ZNF518A (zinc finger protein 518A)

Organism: Homo sapiens
Source: ChEA3 tissue library, fibroblast
Content: genes co-expressed with the factor in samples of this tissue

Co-expressed genes (300):
FAAH2, OR4C5, RP11-107P7.6, CTD-3018O17.5, RP4-803A2.2, CHCHD4P4, RP11-178C3.6, RPL37P25, RP11-524O24.2, LRGUK, MKNK1, ZNF211, CEP162, RP11-40C6.2, PABPC1L, ALG1L10P, GTF2IRD1P1, SEPTIN1, ARL4AP2, AC140076.1, TUT7, RP11-262M14.2, RP11-210N13.1, AL355480.4, CFAP144P1,
SSUH2, CSPG4P12, GPR143, RP11-668G10.2, REP15, ZBTB9, RP1-99E18.2, OR52V1P, RP11-367H5.8, TDP1, POLH, AGER, SLCO6A1, LARP1B, AMZ2P2, HMGB1P3, AC009120.3, LARP1BP1, TMLHE, ABCD3, COX7CP1, CTD-2060C23.1, BRWD3, SUCO, MTND5P15,
CEPT1, PPP3CC, RIDA, TTLL6, MLLT10, AC008074.1, AGO3, SH3GL3, CCDC66, USP33, DDC, VPS26BP1, SLC16A7, TMEM221, CHKA, BBX, UNC13B, HYKK, THAP12P9, SLC52A3, RPL7L1P4, BPTF, CNPY3, FAM133B, MAGI2,
ARF4P2, TAF7L, FAM9C, HNRNPCP9, RIF1, CCDC138, RPL17P26, LPCAT4, NEMF, TARS1, RGL3, ARHGAP8, YWHABP1, TMEM150B, TRBV12-4, HNRNPDLP2, LNPK, PPHLN1, OR7E2P, SIGLEC9, MYO5C, SYCP2, PTPRQ, RP13-228J13.5, PHF20L1,
ALG1L2, RP11-824M15.3, IGHVII-30-43, CABIN1, DLGAP1, PPM1A, RPL7L1P12, RP11-15B24.5, FRG2B, POLG, CFAP210, TTC6, AC004824.1, AC004824.2, TRIM16L, TMEM135, RP11-441M10.1, RASL10B, NTN5, CTB-159G17.3, AL691477.1, ELAVL2, AHI1, TMEM171, EXOSC3,
RP11-30K9.1, ESF1, ATCAY, RP5-854E16.2, MTA3, MTRF1L, SLC7A11, PPP4R3A, AC007347.1, ZNF33B, RAB11FIP4, TTLL11, PPFIA1, MBTD1, GOLGA8IP, ZNF195, TMEM105, ZNF157, RP11-64C12.3, TTYH1, SMIM11B, MFSD1P1, TIA1, AP3M2, PYGM,
ANXA13, C1orf146, CRB3, FHDC1, B3GALNT2, NECTIN4-AS1, AC079907.1, TUT4, AC090154.1, VSTM1, GARRE1, AC005086.2, RPL21P23, AL353898.1, C1orf141, CHCHD3, TOM1L1, COMMD1, LARS1, AMOTL1, DENR, RP11-231P20.2, HTR5BP, NLRP12, CHML,
VASH2, SRSF8, TRPM6, UBR5, SMCO1, WNK3, TXNP6, ADGRG2, PKIB, GAPDHP59, RPL30P11, CTD-2547L16.3, NMRAL1, FGF22, GRK3, GPAA1P2, RP11-624J6.2, TLCD3B, SMIM7, NUP43, SACK1F, WNT9B, DHX36, ANKLE1, TSSC2,
JMJD1C, AC007326.1, ZBTB37, AC008759.1, UBN2, CPA3, RANBP17, QKI, EMSY, RP11-12K11.1, SEC14L4, TTLL10, CDH12, PUM3, GTPBP4, PLEKHH1, PRKX, DHTKD1, SET, ADGRV1, RIMKLB, GNG4, DUOX1, PRR19, PKN2,
KIF21B, GINS1, AC131263.1, TUBB1, COL28A1, BDP1, CEACAM22P, CD22, GCNT2, A2ML1, R3HDML, PLEKHG6, REST, NUP58, RP11-437B10.1, HYAL4, CTB-134H23.2, MYEF2, ZFP42, ITGA2B, RTL10, RBM26, FOXI3, LCK, BMPR1A,
IREB2, ZNF681, SYNE4, BICDL2, USP26, KLHL20, PGBD5, FAM217B, ALMS1, RP11-79D8.2, AL645728.1, MYSM1, PCDH11X, RP11-415I12.1, FGFR2, TEX15, IGDCC3, PRPF38B, LGALS4, RABGAP1L, FAM169A, ACOT11, CBY1, RNF125, AK5,
CTD-2521M24.13, ARL11, AL365202.1, CYP4F8, MTND5P23, SERPINE3, RALGAPA1, KNOP1, ERMP1, SHC1P2, CEP350, RP11-531F16.3, PPAT, BCCIP, AC009977.1, CCDC57, PLAAT3, FAM178B, ZNF525, LRRC37A5P, CNTNAP3, STRBP, LIN28A, CECR2, CABP1
